Organism: Homo sapiens
Source: Harmonizome
Statements describing functions of genes distilled from biomedical publications

## cor
Genes: AGER, FGF2, LRRK2, NCOR1, SELENON

## mirna499
Genes: MIR146A, MIR499A

## hypoxemic
Genes: IL6, SLC6A4, TNF

## palatine
Genes: ALOX5, CAMP, IGHA1, IRF6

## l10p
Genes: BRCA1, BRCA2, PARK7, TGFB1

## pc346c
Genes: GARIN2, PALS1

## mydriasis
Abnormal dilatation of the iris. (Human Phenotype Ontology, HP_0011499)
Genes: ACTA2, ADRA1A

## th17th1
Genes: STAT3, VNN1, VNN3P

## perphenazine
A member of the class of phenothiazines that is phenothiazine having a chloro substituent at the 2-position and a 3-[4-(2-hydroxyethyl)piperazin-1-yl]propyl group at the N-10 position. (Chemical Entities of Biological Interest Ontology, CHEBI_8028)
Genes: ANKK1, DRD2

## pop2
Genes: CNOT8, NLRP2, PYDC2, RELA

## antimicrotubule
Genes: BUB1B, CHEK1, SIRT3, TP53

## odorant
Genes: ADCY3, ARRB2, LEPR, OR1D2, OR7D4, RTP1

## eculizumab
Genes: C3, C5, CFB, CFH, CR1

## s27a
Genes: MDM2, RPS27A, TP53

## lam
Genes: IFNG, MMP2, TNFRSF11B, TSC1, TSC2

## sk4
Genes: ANO1, BEST1, KCNN4

## mir285p
Genes: MAD2L1, MIR28

## xq25
Genes: OCRL, SH2D1A, SPG34, STAG2, XIAP

## pp32phapi
Genes: ANP32A, ELAVL1

## hyporeflexia
Reduction of neurologic reflexes such as the knee-jerk reaction. (Human Phenotype Ontology, HP_0001265)
Genes: LARS1, LMNA, OTOG, OTOGL

## biopterin
A pterin derivative that consists of pterin bearing amino, oxo and 1,2-dihydroxypropyl substituents at positions 2, 4 and 6 respectively. The parent of the class of biopterins. (Chemical Entities of Biological Interest Ontology, CHEBI_15373)
Genes: GCH1, NOS3, QTRT1, SLC6A9

## monoester
Genes: FAR1, FAR2

## ramsay
Genes: DEFA1, DEFA3, GOSR2, PRKCG

## dot
Genes: BRCA1, BRCA2, GJB1, LACRT

## stapled
Genes: BAX, BCL2L11, BID, MDM2, MDM4, TP53

## shq1
SHQ1, H/ACA ribonucleoprotein assembly factor. SHQ1 assists in the assembly of H/ACA-box ribonucleoproteins that function in the processing of ribosomal RNAs, modification of spliceosomal small nuclear RNAs, and stabilization of telomerase (see MIM 602322) (Grozdanov et al., 2009 [PubMed 19383767]).[supplied by OMIM, Dec 2010] (NCBI Entrez Gene Database, 55164)
Genes: DKC1, SHQ1

## ovale
Genes: F2, F5, NKX2-5

## hmb
Genes: MAPK1, PIK3CG

## wheat
Genes: ADRB2, CDK2, GCG, HLA-DQA1, IL18, TLR4

## pax2a
Genes: EP300, NUPR1, PAX2, PAXIP1


Collection: GeneRIF Biological Term Annotations
